Organism: Homo sapiens
Source: DSigDB
Evidence: PubChem bioassay activity

Targets (20):
- TP53 (tumor protein p53): Potency 3.9811 uM; Potency 6.3096 uM
- MAPK1 (mitogen-activated protein kinase 1): Potency 1.9953 uM; Potency 2.2387 uM; Potency 3.9811 uM
- HSPB1 (heat shock protein family B (small) member 1): Ratio Potency (uM) 9.40221 uM; Ratio Potency (uM) 13.0311 uM
- VDR (vitamin D receptor): Potency 0.7943 uM
- MAPT (microtubule associated protein tau): Potency 2.2387 uM
- TDP1 (tyrosyl-DNA phosphodiesterase 1): Potency 0.0251 uM; Potency 0.1778 uM; Potency 0.5174 uM; Potency 0.6513 uM
- NR1I2 (nuclear receptor subfamily 1 group I member 2): Potency 22.3872 uM
- CYP3A4 (cytochrome P450 family 3 subfamily A member 4): Potency 3.1623 uM
- HPGD (15-hydroxyprostaglandin dehydrogenase): Potency 2.5119 uM
- ESR1 (estrogen receptor 1): Potency 3.4013 uM; Ratio Potency (uM) 10.351 uM; Ratio Potency (uM) 54.9544 uM; Potency 87.0756 uM
- AR (androgen receptor): Potency 1.0661 uM; Potency 1.0871 uM; AR Potency (uM) 1.15115 uM; AR Potency (uM) 1.42208 uM
- USP1 (ubiquitin specific peptidase 1): Potency 10.0 uM
- POLI (DNA polymerase iota): Potency 1.5849 uM
- SMAD3 (SMAD family member 3): Potency 0.2512 uM
- NR1H4 (nuclear receptor subfamily 1 group H member 4)
- THRB (thyroid hormone receptor beta): Potency 2.5119 uM
- CYP19A1 (cytochrome P450 family 19 subfamily A member 1): Potency 0.9689 uM; Potency 1.5059 uM
- PPARD (peroxisome proliferator activated receptor delta)
- RXRA (retinoid X receptor alpha): Potency 7.0795 uM
- PPARG (peroxisome proliferator activated receptor gamma)

Compound: CHLOROTHALONIL
